GO term: regulation of ERK1 and ERK2 cascade
Species: Xenopus laevis
Database: Gene Ontology annotations
Description: Any process that modulates the frequency, rate or extent of signal transduction mediated by the ERK1 and ERK2 cascade.
Identifier: GO:0070372
Synonyms: regulation of ERK1 and ERK2 signaling pathway; regulation of ERK1 and ERK2 signalling pathway; regulation of ERK1/2 cascade
Parent terms: is a regulation of MAPK cascade
Regulates: regulates ERK1 and ERK2 cascade
Child terms with annotated genes: negative regulation of ERK1 and ERK2 cascade (1); positive regulation of ERK1 and ERK2 cascade (6)
Aspect: biological process
Evidence codes: ISS sequence or structural similarity

Genes annotated directly (3):
- ephb1.S (EPH receptor B1 S homeolog): acts upstream of or within, ISS
- sack1d.L (scaffolding CK1 anchoring protein D L homeolog): acts upstream of or within, ISS
- ywhaz.L (tyrosine 3-monooxygenase/tryptophan 5-monooxygenase activation protein zeta L homeolog): acts upstream of or within, ISS

Further genes annotated to more specific terms (7):
- garem1.S (GRB2 associated regulator of MAPK1 subtype 1 S homeolog)
- garem1.L (GRB2 associated regulator of MAPK1 subtype 1 L homeolog)
- pde8a.L (phosphodiesterase 8A L homeolog)
- crkl.L (v-crk avian sarcoma virus CT10 oncogene homolog-like L homeolog)
- crkl.S (v-crk avian sarcoma virus CT10 oncogene homolog-like S homeolog)
- flcn.S (folliculin S homeolog)
- pde8a.S (phosphodiesterase 8A S homeolog)
